Gene list: RHOD
Species: Homo sapiens
Database: Harmonizome dataset Pathway Commons Protein-Protein Interactions
Description: ras homolog family member D. Ras homolog, or Rho, proteins interact with protein kinases and may serve as targets for activated GTPase. They play a critical role in muscle differentiation. The protein encoded by this gene binds GTP and is a member of the small GTPase superfamily. It is involved in endosome dynamics and reorganization of the actin cytoskeleton, and it may coordinate membrane transport with the function of the cytoskeleton. Two transcript variants encoding different isoforms have been found for this gene. [provided by RefSeq, Jul 2014] (NCBI Entrez Gene Database, 29984)
Link: http://www.ncbi.nlm.nih.gov/gene/29984
Set type: interacting protein
Association: protein-protein associations from low-throughput or high-throughput protein-protein interaction data
Measurement: association by data aggregation

Genes (112):
IHH, CNKSR1, ARHGAP24, ARHGEF3, SRGAP2, FGD1, FGD4, NET1, STARD13, ARHGAP35, ARHGEF7, FGD2, ARHGEF2, ARHGAP1, ARHGEF4, ARHGEF11, OCRL, ARHGAP11B, FAM13B, GMIP, ARHGAP9, MCF2, ACVR1, DIAPH2, RACGAP1,
ARHGAP22, A2M, INPP5B, FAM13A, RALBP1, ARHGAP6, SYDE1, DAAM1, VAV2, SRGAP3, ADCK5, ARAP3, AKAP13, FGD3, DIAPH1, ARHGAP30, STARD8, ARHGAP28, ARHGAP11A, MCF2L, MYO9B, UBC, SYDE2, VAV1, SOS2,
ARHGAP40, DEPDC7, ARHGAP33, ARHGEF17, NGEF, ECT2, SMURF2, ARAP2, SOS1, BCR, SMAD2, ARHGAP5, ARHGAP20, TAGAP, HRAS, VAV3, ARHGAP19, PLEKHG5, TIAM2, PLEKHG2, BMPR1B, ARHGEF9, ARHGAP25, ARAP1, CHN2,
ARHGAP31, ABR, ARHGAP12, ITSN1, TRIP10, ARHGAP18, ARHGAP17, ARHGAP44, ARHGAP36, ARHGEF12, RASGRF2, OBSCN, ARHGAP26, PLXNB1, ADRB2, PIK3R2, DEPDC1B, OPHN1, SRGAP1, ARHGAP39, SMAD4, ARHGEF18, ARHGAP29, DLC1, ARHGAP23,
TRIO, TGFBR1, ARHGAP8, CHN1, PLXNA1, ARHGAP15, ARHGEF6, KALRN, ARHGAP4, TIAM1, ARHGEF16, ARHGAP45
